Organism: Gallus gallus
Source: Gene Ontology annotations
Aspect: molecular function
Evidence codes: IBA biological aspect of ancestor; IEA electronic annotation

Genes annotated directly (1):
- SLC17A8 (solute carrier family 17 member 8): enables, IBA

Genes annotated directly: enables, IEA (7):
- SLC29A3 (solute carrier family 29 member 3)
- SLC29A4 (solute carrier family 29 member 4)
- CPLX3 (complexin 3)
- SLC6A4 (solute carrier family 6 member 4)
- SLC22A3 (solute carrier family 22 member 3)
- SLC6A2 (solute carrier family 6 member 2)
- SLC29A1 (solute carrier family 29 member 1)

Further genes annotated to more specific terms (2):
- SLC22A4 (solute carrier family 22 member 4)
- SLC18A3 (solute carrier family 18 member A3)

GO term: neurotransmitter transmembrane transporter activity
Enables the directed movement of a neurotransmitter into, out of or within a cell, or between cells. Neurotransmitters are any chemical substance that is capable of transmitting (or inhibiting the transmission of) a nerve impulse from a neuron to another cell.
Identifier: GO:0005326
Parent terms: is a transmembrane transporter activity
Child terms with annotated genes: acetylcholine transmembrane transporter activity (2)
